brachydactyly type A4
Rattus norvegicus, Rat Genome Database disease ontology annotations

A brachydactyly characterized by autosomal dominant inheritance of hypoplastic middle phalanges, brachymesophalangy affecting mainly the 2nd and 5th digits and congenital talipes calcaneovalgus.

Identifier: DOID:0110967
Synonyms: BDA4; brachymesophalangy 2 and 5; brachymesophalangy II and V; temtamy type brachydactyly
Parent terms: is a brachydactyly
Evidence codes: ISO sequence orthology

Genes annotated directly (1):
- Hoxd13 (homeo box D13): ISO PMID:17236141
